Kidney Neoplasms
Homo sapiens, Harmonizome dataset CTD Gene-Disease Associations

Tumors or cancers of the KIDNEY. (Experimental Factor Ontology, EFO_0003865)

Link: http://ctdbase.org/detail.go?type=disease&acc=MESH:D007680
Set type: disease
Association: gene-disease associations by manual literature curation
Measurement: association by literature curation

Genes (2529):
ATP7B, KYAT1, EIF4EBP1, ABCB1, SOD2, MAPK3, MAPK1, VHL, CYP1A1, HLTF, AURKA, AXL, SLC5A5, BRAF, IL32, TSC2, PTGS2, RASSF5, CDKN1B, TNFRSF9, TNFSF10, RAF1, NDRG1, IL2, GSTT1,
CCND1, TP53, CDKN1A, TNF, HMOX1, MYC, PCNA, FOS, BAX, IL1B, CAT, JUN, IL6, BCL2, RELA, CASP3, MDM2, IFNG, CYP2E1, IGF1, NOS2, TXNRD1, EGFR, EGR1, CCNB1,
GSR, VEGFA, NQO1, PPARG, HRAS, EPHX1, DDIT3, TGFB1, CASP9, NFE2L2, MGMT, ABCG2, GADD45A, HSPE1, IGF1R, CDK1, NFKBIA, GSTM1, IL4, BCL2L1, ANXA2, IL10, AKT1, CYP1A2, ABCC3,
CYP3A4, SPP1, CCL2, ATF3, MTOR, BIRC3, CASP8, KRAS, ABCC1, S100A8, G0S2, HSPA5, THBS1, CD44, CYP1B1, PARP1, APEX1, CCN2, CAPN2, TOP2A, STAT1, IRS1, GCLC, ALB, STAT3,
FAS, GSTP1, ODC1, HSPB1, GCK, IGFBP1, VCAM1, SFN, NFKB1, CTNNB1, CYCS, MMP3, CXCL8, UGCG, CCNA2, GDF15, SCD, GADD45B, CCNG1, TAT, PTTG1, MCL1, FN1, HAVCR1, XIAP,
MAPK8, ALDH1A1, SLC3A2, SPARC, TNFRSF1A, LGALS3, LCN2, CALR, GSTM3, CCNE1, MKI67, ID2, TAP1, CASP6, TIMP2, TIMP1, SERPINE1, CDK2, XDH, VIM, LMNA, GSS, DNMT1, CCND3, TSC22D1,
TYMS, AFP, SLC16A1, MT1A, GPX3, IGFBP3, ALAD, GPX1, COL1A1, CDK4, SLC2A2, HSPA1A, CDH1, DNMT3A, PPARA, GADD45G, S100A9, NPM1, PTP4A1, GPD2, XPA, MMP9, TRIB3, GSK3B, UBD,
HMGCS1, BID, SOD1, EGF, CAV1, ANXA3, CD36, GHR, H2AX, IGFBP2, G6PD, BIRC5, GCLM, FABP4, SLCO2A1, RPS6KB1, ICAM1, BTG1, ID3, CLU, ACOT1, HSP90AA1, FASLG, COL18A1, TFRC,
CP, CEBPB, SREBF1, ACSL1, UGT1A1, CFLAR, SLC40A1, IGF2, KRT8, RBBP4, DUSP1, CDKN1C, FADS1, RHOB, ABCC2, NRG1, PRLR, EDNRB, TGFB2, RRS1, POR, FDFT1, SQLE, CKS2, IL1R2,
F3, CCND2, GBP1, NOL3, ERBB2, TFPI, MSH2, BTG2, NR5A2, DCN, ATF4, GSTA2, S100A11, HSPA9, ACSS2, DSC2, IL1A, PHLDA3, HSPH1, CDKN2B, BAD, SHC1, PHB1, SLC22A5, ECI1,
STMN1, HAO2, CDC25B, CDC20, GPX2, DIABLO, SERINC3, EHHADH, CXCL12, CRIM1, AKAP12, HMGB2, PROM1, APOB, STAT2, SLC29A1, LBP, SLC7A11, ASNS, IER3, AGT, IFRD1, CITED2, F5, EPOR,
ANGPTL4, UBE2C, TXNIP, CEBPA, MCM6, NEDD9, HMMR, ACADM, MGST1, CDH2, HSPD1, XRCC3, DNAJB1, INHBA, MMP2, DIO1, LHB, CCNE2, CXCL1, SOCS3, TOB1, NFKBIB, LEP, CTSL, OAT,
C1S, NOLC1, HIF1A, SRM, NUPR1, CRYAB, SGK1, ABCC5, RPL10A, FOXO3, PCK1, ROCK1, ENO1, SLC2A1, PSRC1, GSPT1, MBD1, COL4A1, ANGPT1, CTSB, SESN2, SAT1, MAPT, LEPR, JUNB,
EBP, ACADL, GSTO1, GJB1, CYP11A1, DTYMK, TSPAN8, HSD17B7, SLC6A6, SLC25A4, GPT, CD38, SLC25A20, AHR, CD14, SIAH2, APOE, HSD17B4, DPP4, ABCB11, NR3C1, DDIT4, MAPK14, BUB3, SET,
SMAD4, FABP5, GLUL, TPI1, FADD, RPL6, RAD51, SERPINB2, SLC11A2, APAF1, FCGR2A, TNFRSF10B, BBC3, TRIB1, THRSP, PRKCD, CYP2C9, MPG, FHL2, UPP1, FADS2, CHUK, RB1, PLAU, CIRBP,
LAMC2, PCSK6, NAT8, DUSP6, SMAD2, ENPP2, STAR, F2, WNT4, RASSF1, APLP2, NOS3, RORA, ID1, ALDOA, STOM, CSAD, CCT3, NAT1, SRXN1, CYP4A11, GSTA1, EMP3, SLC13A3, RPS27L,
NOX4, ITPR1, MT2A, NR1I2, ABCD2, PEMT, CCNB2, KDR, TYMP, KPNA2, PRC1, DHRS3, SIRT1, ESR1, GNMT, MAD2L1, EIF5, PPP1R15A, COL3A1, GGT1, BDH1, SESN1, SORL1, INSIG1, CHEK2,
GOT1, AQP9, BAK1, MSRA, KIF3A, RNF4, IDI1, TNFRSF12A, CYB5A, TUBB, DGAT2, MAPK9, MMP14, TPD52L1, USP18, SLC4A4, ACOX2, IHH, STIP1, PDIA4, ABCC6, AQP1, CASP7, DAD1, AREG,
BCL6, S100A10, SMAD7, NME1, TIPARP, PRKCZ, SLC37A4, IFIT2, FKBP5, CTH, PECAM1, CTSH, SOX17, MCCC2, NR1I3, TUBA1C, CDKN2A, XBP1, TFF1, NAT2, ACKR3, PLAUR, HSD17B2, IL1R1, CLMN,
TJP3, HAMP, IGFBP4, SLC22A7, TPM3, GJB2, HGF, PDK4, COQ8A, ACSL5, SP1, IL18, PON1, GPNMB, GAS6, HSPA2, DUSP5, TP53INP1, IFI6, PROCR, ISG20, G6PC1, BHMT, EZR, WARS1,
KYNU, ACO1, CES2, TOP3B, MACF1, GJA1, AKR1B10, RPS6, FGF2, NUSAP1, HNRNPAB, ANGPTL2, PIGR, MLH1, CSF1, TGFBR2, VARS2, CKS1B, GEM, TMSB10, CSNK2A1, ADD3, BNIP3, CDKN2C, CPEB2,
SQSTM1, FOSL1, RGS2, LDHA, PAPSS2, SLC39A14, FGFR4, INHBB, HTRA1, PRKCE, CYP7A1, PLD1, ATP5F1B, FST, FABP3, MCM5, UBE2D2, SLC38A4, SON, NRTN, TOPBP1, RND1, PIM1, HSD11B2, SMAD3,
NR2F2, CA2, CCL5, SERPINE2, SERPINA7, CASP1, KRT18, ACY1, ANP32E, TSKU, SLC22A9, CYC1, RCAN2, PLK1, UGT2B7, ARHGDIA, COL6A3, HSF1, GSTA4, TERT, PF4, TUBB6, SPTAN1, ENC1, PLK2,
FASN, SH3YL1, LPL, CYP19A1, DBP, NR4A1, BIK, PRDX1, KEAP1, HNRNPA1, GART, HDAC1, ATP2B1, CYP3A5, KLF4, GSN, ELOVL6, SUPT5H, SKI, LAP3, HNRNPU, IFI44, EIF3A, CXCL10, RRM2,
CISH, VNN1, ALCAM, LPIN1, FOXO1, ITGAM, CDC6, NEK2, SDHA, CLDN7, SLC25A19, ZEB1, SLC2A5, CYP17A1, LSS, PTGS1, MTHFD2, RND3, CLDN4, IRF7, NRP1, LGALS1, MCM2, PRKCA, IL1RN,
SRC, PKD1, DPYD, QSOX1, BRCA1, NRIP1, E2F8, GSTA3, EDN1, THRA, ME1, PIR, FOXM1, ISG15, CYP2B6, HSP90B1, CXADR, CAV2, IVD, BCAR3, FGF7, BMP7, MVD, INSR, MAP2K1,
LSP1, HMGCR, FMO1, GLRX, CD74, FCGR2B, HSPA8, VWF, RRM1, SALL1, RFTN1, SOX4, IFIT1, ACP1, SPON1, RAC2, CHORDC1, ALAS1, TK1, HSPB8, PDIA3, CD8A, WSB1, FOXQ1, PTPRD,
RPL13, ZBTB20, IL12B, E2F1, GAPDH, WEE1, CSF2, IFI35, CSPG4, STK4, CIDEB, SATB1, ABCB4, FGFR2, RAMP1, GFRA1, LY6E, ASS1, SULT1E1, CD83, BNIP3L, HERPUD1, DHFR, PRP4K, MFN2,
RRM2B, IVNS1ABP, TUBB2B, LAMA3, ACTB, IRF1, KLF5, SPHK1, STC2, SOX9, FKBPL, FUS, CCL7, UGDH, CD9, PRNP, TF, PMAIP1, CYP8B1, TUBA4A, SERPINC1, PLPP3, TUBB4B, LAMB3, BTG3,
MTUS1, LGALS3BP, RBM3, FDXR, UCP2, TGFBI, PTK2B, CCL20, TLR3, GSTT2, RPS24, ABCF2, HSD11B1, CALM1, PCSK9, BARD1, LMCD1, SPAG5, FBLN1, TFF3, ATP2A2, EEF1A1, DAPK1, CCL27, RBP1,
SERPINH1, PITPNC1, MAPKAPK3, ARL4C, LGALS7, PPP1R2, AASS, CYP3A7, SFRP2, XPC, COL5A2, SNAI2, TCP1, POLA1, MYH10, ELOVL5, ALDH2, BUB1, CAMK2A, MARCKS, MX1, CSK, PDK1, SCNN1A, TIMP3,
PKM, PSAT1, PRKCB, LTF, DEK, ASGR1, TAX1BP3, HSP90AB1, FAM107A, SRPK2, SLC7A5, DNAJB4, GFAP, AMY2A, SERPINA3, RSAD2, SMOX, FMO5, EPO, CXCL9, ATP1B1, PTK2, POLD4, CSTA, STARD4,
CD3D, GPR137B, KRT23, HINT1, ATG7, SLC39A8, ACO2, SRD5A1, ZMAT3, TDG, RANGAP1, TCIRG1, FNDC3B, TAF1D, CYP7B1, VLDLR, ABCG5, ACACA, HIPK2, PNP, KRT17, SLC22A4, CCNG2, FABP1, DNAJA4,
BST2, ACLY, SKIC8, HPRT1, ACTA2, ECE1, ARRDC3, MUC1, SLPI, LTB, AEN, PLA2G12A, CD151, COMT, S100A6, CCN1, ACACB, LRP1, ECHS1, CENPE, BCAT1, LIFR, CKB, JPT1, EHMT2,
CD52, NOP56, CSE1L, VPS13D, ABCA3, HIVEP3, PFKP, SC5D, PHLDA2, ATF5, AKR7A3, CREM, MPO, ERCC1, TSC22D3, NR1D2, DGAT1, CYB5R3, CENPA, CEACAM1, MAP4, TCF3, RPS6KA2, HES6, RHOQ,
PELI1, HSPA4, PYGL, ECT2, TPD52L2, DDX24, CHD1, HABP2, AKAP8, ORC6, PDGFRA, EVI2A, CREG1, FRZB, RORC, FSHB, HSPA1B, DUT, SDC2, FGA, MSMO1, MAOA, FEN1, ATP5PO, RIOK3,
ITIH4, VCL, UGT2B17, FDPS, KRT80, RGS16, MMP1, SLC22A1, UNC5B, SERPINA6, GARS1, BIN1, CA12, SFXN1, DICER1, TMT1A, FIGNL1, RPL10, SOAT1, GPSM2, RPS3, AR, MGST3, ZWINT, SLC27A2,
RACGAP1, CBLL1, AP3M1, PHLDA1, CBR1, ASB13, TTC39C, RCBTB2, LYSMD2, HBA1, DDIT4L, PTPRK, ST3GAL5, NFKBIZ, RAD51AP1, PER1, CES1, PLAT, AURKB, APOA1, PTEN, DMD, KIF23, MAF, SFPQ,
EIF3B, GPT2, TTPA, SOX18, RBBP6, SPSB1, CFD, TAGLN, FLT1, FKBP4, GBP2, PLOD1, F9, PARP9, CERT1, DDX18, BASP1, CDCA7, OTC, CCNC, TM4SF1, PBK, BDNF, CHEK1, PRKDC,
UBC, CHAC1, NCOR1, PROC, OPTN, GPC1, DMBT1, SGMS1, ETV5, IFNA1, CGRRF1, TPM1, SLC30A7, TCOF1, SPART, AGXT2, SULT2A1, EPCAM, GPAM, GAST, PEPD, RBPMS, KIF2C, LIPC, SCARB1,
THYN1, PLLP, BRWD1, UBE2K, ZCCHC2, SLC25A15, CFB, PSMA5, AMACR, NUP62CL, HNRNPH1, PFKFB3, MTSS1, PDPK1, KLF6, NR0B2, EMP1, PDGFA, DCXR, ENTPD5, LOXL1, PPP1R10, VTN, PAK1, F8,
BLM, LYAR, EDNRA, HDLBP, PABPN1, MPRIP, CREBBP, PPARGC1A, MMP7, CYP2A6, ESR2, SPDL1, DST, SPON2, PIGA, IRF9, COL1A2, MR1, SAMHD1, TRIM22, APOL3, XPO4, RECQL, UPK3A, ZNF638,
MKLN1, ERBB3, MB, TMSB4X, TDO2, SAA3P, CYP2S1, CDCA5, ATP8B1, CROT, AKR1C1, SLC20A1, CALD1, ASPH, SORT1, SMC2, SLC17A1, THNSL2, SH3BGRL, REV1, PKP4, DNAJC2, MLLT3, RIPK4, PANK1,
ARG1, MAFF, PLA2G4A, IRS2, OGG1, GLO1, IGFBP7, SLC7A2, PPL, ANKRD1, ESRRA, RPS19, EDA2R, TAF6, CDC25C, RALGPS1, NFIL3, CLDN1, SYNPO, EML2, INPP5A, EHD4, MAOB, TNFRSF21, CAPG,
P4HA1, ABCC4, PHGDH, PKLR, JAG1, MCM3, HADH, TNFRSF11B, GTSE1, MT1G, PSMA1, CDC42, SLC16A6, PMP22, VDAC1, CRYAA, MYBBP1A, EVL, DMGDH, HAO1, BAG3, PSMB3, ST6GAL1, ZC3H3, CYBA,
ADM, ALDH3A1, CYP51A1, KNG1, OPA1, AMIGO2, KCNK5, MATN2, CPM, FXYD1, AGL, LACTB2, BCKDHA, LY6D, SEC62, PRIM1, ERCC4, SMAD1, TFDP1, POLB, FBXO5, ALDH7A1, ANLN, ANXA5, PC,
MCAM, NUCB2, ABCA1, RPA3, PUS1, STAG2, CARD10, PUM2, MAST4, ANKH, SURF6, BRF2, ESRP2, VGLL4, PTCH1, PSMB9, PVR, CAMK2B, OSMR, PRL, FGG, TXN, DHCR24, CTSE, KIF4A,
TRA2A, UPB1, NCALD, SLC22A11, TFF2, PSAP, TGM1, CYP26A1, SERPINF1, POSTN, TNC, TSPO, S100P, INSIG2, GSTM2, KLF9, CFH, GAMT, SLC6A8, MVP, NFIA, HOOK3, FLII, CHST8, OGFOD1,
BLOC1S2, ST3GAL3, ADCY6, SLC25A30, BDH2, PIAS1, DYNC1H1, CAPNS1, TNNI2, RPS15A, UCK2, SMPDL3A, ANXA1, PAH, MFGE8, NFAT5, TACC3, PPP2CA, FMO3, LRP5, PDE4B, SLK, GPLD1, PLEC, AACS,
MBNL1, RUNX1, TNIK, AHNAK, S1PR1, BECN1, ADPGK, CBFA2T3, PARP12, SLC30A6, CHRD, APOA4, ACTN4, NECTIN3, HPD, MOGAT1, PAK2, NUP58, SLC47A1, PSMB5, XRCC5, CDCA8, ACOT2, RBL1, PLOD2,
MGP, FKBP1B, KCTD12, SOS1, EEF1D, B4GALT1, REEP6, RARRES2, IFITM2, OAS1, ESM1, IKBKG, LIG1, MAP3K8, RRAD, RCAN1, SPATA18, RASA2, CDIPT, PPP1R14C, SEC14L4, ATP11C, SF3B3, FPR2, IL15RA,
USP47, STMN3, B2M, SULT1A1, YWHAE, PPIA, MAT1A, SLCO2B1, PRDX6, SLC10A1, FUBP1, PLEKHF1, ACADSB, CMPK2, TIMM10B, SGK2, DDX21, CYLD, CRY1, ITGB4, CDCA3, FHL1, PPP1R3C, ANPEP, IKBKB,
IDH2, AGTR1, TLR4, ZNF552, ABCC11, CXCR4, EIF2S1, RNF125, ODF2, REEP1, SLC66A1, CAB39L, NXT1, GLYAT, RPA1, PFKFB1, PKP2, CLIP1, RPL17, ELOVL3, ETFDH, EGR3, ETS2, EZH2, MTHFD1L,
EEF2, A2M, AKR1C2, YWHAZ, SLC1A5, P2RX4, EIF2S2, DPYSL3, PLP2, GULOP, LMO7, AZGP1, GLS2, IRF6, RSRP1, BLNK, MBP, MEF2C, CPNE3, SLC22A17, OAS3, PGPEP1, EED, CGN, F2R,
NBL1, XRCC6, ADCY7, OLFM1, NFATC3, INMT, PLOD3, UBE2L6, ATP5IF1, ABHD2, HPCAL1, PPP3R1, RPN2, PPP3CA, MCM7, ACTA1, STAT5A, HMGCS2, AQP3, SPTBN1, CPT1A, ASPM, FOLR1, GLS, SLC22A8,
RBL2, CDC34, HDAC4, CLIC1, LAMP3, TRAF4, CACYBP, CBLB, CDKN2D, IMPA2, ARF1, DLC1, RPS7, USP36, ASH1L, PSPC1, EXOSC5, TNFRSF10D, AHSA2P, GREM2, NRG4, MYRIP, NMNAT1, NT5C2, AFM,
BYSL, SEPTIN6, PIK3AP1, ELOA, PPM1K, STX12, ITGA6, KLF2, ALDH6A1, RBP4, AOX1, BMP2, SDS, RASGRP1, TM7SF2, PCTP, NR2F6, FDX1, RUNX3, DBI, SLC38A2, ACP5, LTA, GATA4, RGS4,
RGN, ERRFI1, SLC17A2, ABI2, PREB, CEBPZ, DNA2, ANGPTL3, FEM1B, CDK19, PRPF40A, SLCO4C1, EBNA1BP2, RBM4, DENND5A, NINJ2, ABCA8, ITGA3, H6PD, FANCI, TNFRSF25, RPA2, SLC7A7, NET1, MDM4,
E2F3, EGR2, AKR1C3, TCF4, MYB, IGFBP5, CALU, CCN3, POLG, UQCRC1, ERBB4, RPL23, OGA, MASP1, NFIC, CPT2, TUBB3, EFNA1, SCNM1, SLC17A8, CR1L, IRAG2, PAG1, HSPB2, CCNL2,
MTF2, DENND2B, NDE1, FGFR1OP2, ARIH2, GALNT2, POLR1H, AIFM1, TLCD4, ACYP1, PFKM, LPO, IL6R, ETFB, LASP1, SLC25A1, IFNGR2, GM2A, PIK3R1, HNMT, TG, AGR2, ANKRD37, FLNB, KAT2B,
KIF22, CAD, DLAT, ENPEP, COL4A2, MBL2, IDE, CD86, MND1, NTN4, P2RX5, ITM2C, ITM2A, PBXIP1, CENPF, RAD50, ECHDC3, CASP2, TMTC1, DNER, PLCB1, TOX, SELENBP1, UCP1, ADAMTS1,
NT5DC2, GRB14, IL1RAP, PSMB10, MAP3K6, CS, DXO, HES4, MT1X, EIF4E, AP2B1, SLC30A5, DLGAP4, TCEAL9, OS9, COPB2, NELFE, HRG, POLD3, RNF144B, TP53I3, MRC1, WFDC2, GPAT3, LXN,
PDLIM1, SLC25A10, ILK, METAP2, PTHLH, CD55, TNFAIP3, GSTM5, DNMT3B, CD40, CBS, ACAA2, HAL, IL11, ABCG1, PLG, H2AZ1, LAMC1, GBE1, FAH, PPA2, MRPL49, GNG2, SNN, PCF11,
GTPBP4, ERMP1, TNK2, TMEM98, TLE3, ASGR2, SBNO1, HDHD3, IL33R, ERCC5, HDAC2, GAS1, C9, PDK2, SERPINB5, PHYH, BAMBI, GC, MET, LDHB, KIT, GATA3, EMC6, COL26A1, SIGIRR,
RARA, INHBE, PSMB2, ROCK2, RFC4, WDR46, PEX11A, TK2, MAFK, SMC4, WAS, VCP, SLC43A1, PNRC1, FASTKD4, PKMYT1, EHD2, BTC, CSRP3, NDUFS2, SPA17, RAB31, ANAPC5, TNKS2, SP100,
PPFIBP2, RTP4, SLC15A4, MYH14, PER2, IDH1, KLF10, YWHAB, DYNLL1, CIDEC, PSMC2, IER5, ANGPT2, GREB1, FMO2, DNAJB6, KIF15, TNFAIP8, PRMT1, ZBTB16, TGFA, MMP12, MCM4, NCF2, GUSB,
ACSM1, UBE2J1, CHCHD6, DAAM1, SERPINA5, IPO4, RHBDF1, DGKA, SLC39A7, CHTF18, COBL, BOP1, TBL1X, CCNT2, SYT12, NEBL, MDK, PLSCR1, PDCD4, MELK, CX3CL1, PA2G4, TRIT1, OCIAD2, NSUN5,
GNPDA2, CASKIN1, BCL2L11, MAP2K2, BIRC2, CD59, TRAF2, CA3, ELF3, MAP1B, YWHAG, GRB10, TST, TCF19, ADK, NTRK1, IDH3A, PURA, NFE2, LGALS9, JCHAIN, SLC44A4, NDUFV1, SNRPD1, PPAN,
PRTN3, KLC1, WDR4, TCEA3, PALMD, MACROH2A1, RNF19B, KMO, EXOSC4, FARS2, CIT, WSB2, PNISR, DSG2, GPR155, ICA1, MFSD2A, MORF4L2, AHCYL1, ENO2, ORM2, PRSS8, FOXP1, IL13RA1, LAMP2,
NPR3, SHCBP1, TNS1, PSMC4, EEF2K, KRT19, DNAJA1, BUB1B, ITGB7, FAM20C, MGLL, TIAL1, TMTC2, SRSF11, SEL1L, POLE3, CSF3R, ALDH8A1, RBM5, LZTFL1, PCCB, FKBP1A, HSD17B3, EEF1G, AOC1,
PDZK1, NINJ1, PAICS, TMEM97, CLDN3, TEKT1, PFDN2, MIR193A, MPHOSPH10, HERC2, PTPN23, KIF20A, HAUS3, DDC, ACOX1, IGF2R, SDF2L1, NUF2, ACTG2, WIPI1, AKAP9, CXCL5, UNG, RPF1, SERPINA1,
RBM24, SPRED1, ZFPM1, NUP210, ZBP1, NEK4, CYP46A1, UQCRB, STK38, TACC2, SLC26A1, SACK1D, SUCLA2, SEC63, TGFB3, ERCC2, HPX, SULF2, KRT5, CRABP2, PSMA4, STC1, NRAS, FOXA2, CES3,
APCS, SLC2A4, LPCAT3, GTF2H1, PPID, ABCB6, PTPN21, ABHD3, MST1, NCAPG, GALNT10, ABCD3, GALNT3, SMTN, MAP3K4, BMP5, ADH4, ANKRD11, SMURF2, SHISA2, DRAM1, TPBG, BDKRB1, EPS8L2, SERPINA10,
GSTA5, EPAS1, TRIM29, LTO1, DLG3, TESK2, FGB, VDR, MAPKAPK2, LCK, TNFSF9, CD69, CREB1, ALPL, NDUFS8, SKA1, HES1, NCOA1, HDGF, ABTB2, GLRX3, TUBA8, ME3, PIK3C2A, FARSB,
HMGN1, FILIP1L, NFE2L3, PTPRJ, LTBP4, SH3BP5, KIF5B, HTATIP2, MAP2K4, PLK3, ADH1A, NFIX, SELENOP, HBB, PLIN2, SYNCRIP, NHERF1, NAP1L1, ATF2, PTMA, S100G, PMM1, DDX6, CD81, PRDM2,
ITIH2, RAPH1, SBF1, SFXN2, PDLIM5, ELF1, LRBA, RHOBTB3, OLAH, RTKN, FAM13A, PWP1, WBP2, AP2A1, LRRFIP2, SNAI3, ATXN7, RXYLT1, CASKIN2, RNF187, TECR, CAPN9, NPPA, ARHGEF19, FBXO6,
BCL3, ALAS2, NCAM1, MAP2K3, GMNN, NUCLEOLIN, ARG2, UGT1A8, AKR1B1, RFC2, AADAC, ALDH1L2, MYO1E, SLC20A2, PCLAF, ADAMTS9, KLF13, CENPM, PRPS1, TOR3A, RAI14, HMOX2, AK4, PPP1R12A, OSGIN1,
CRAT, GSTK1, IL12A, NAMPT, DHCR7, HPGD, ATP7A, DDAH1, SORD, EIF5A, RNASE4, SCUBE2, HERC6, RAB40C, NMNAT3, MFSD6, SEZ6, MTMR9, NLE1, EXT2, FAM53B, EXOC8, FGD6, SPSB3, TMPRSS3,
NCOA7, FANCC, LYZ, PARD3, BTF3, MLLT11, MAPK7, TPP2, RGS10, PEA15, DIO2, GHRL, ABAT, KLHL24, NFIB, KCNH2, MAP1LC3B, DAG1, YBX3, PLAC8, F12, S100A13, TRIM24, RALA, GALM,
TRAF3, SPINK1, GNL3, NEXN, MAPRE1, CRYM, S1PR3, MYOF, BBX, C6, BZW1, UGT1A6, ATM, ADIPOQ, HYLS1, C3, WAPL, ALMS1, APOL1, CD8B, PIEZO1, CYP4A22, ADH6, SLC39A9, LSM7,
CD6, IL15, APBB3, GRTP1, ZNF367, PRPF3, EIF3D, DDX56, EGLN3, RASSF6, FGF21, STAM, LRRCC1, TTK, SLC6A12, GCH1, NEK6, NTSR1, COCH, CENPU, YARS1, ATP6V1B2, MYO6, RAB3D, LPIN2,
PGM3, TPR, FLOT1, CENPK, NGEF, RAB30, HSPA4L, CDO1, ACAT1, EXO1, VCAN, CASP4, CASP12, GNAS, PGD, HLA-DRB1, OIP5, ABLIM1, HOPX, RHBG, MAFB, C1QB, NUDT1, NDRG2, DNAJC3,
SLC12A3, SLC41A2, HJURP, PROX1, AGPAT3, FAU, SRRM1, TMSB15A, DDX52, CDK10, MTA3, MYOM2, IMP3, REPS1, EIF2B2, XRN2, CTSD, CANX, POU5F1, CYP4B1, SDC1, HELLS, TGIF1, SLC22A6, ILF3,
IL4R, ACBD3, NAV2, MID1IP1, CRYL1, P4HA2, PZP, SLC26A2, ALDH4A1, ATP6V1D, ACOT7, FAM107B, SLC31A1, NT5E, NES, ACSL3, AVP, PROS1, NREP, CSTB, RECQL4, EEF1A2, PSMD4, PLAA, UBE2D3,
KRT15, LSR, CLCA1, RDH11, RRAS, ENPP3, SYNJ2, SACS, SAA2, PPP2R2A, ADORA1, PRDX2, KLHDC2, ZNF652, PPHLN1, S100A16, CEP350, GABPB2, UBR5, INPP5E, FAM171B, ORMDL2, SLC35B2, ARHGEF5, PIGC,
CDC16, FIG4, TAF12, UTP4, MICALL2, RBM19, ATRX, IGFBP6, KITLG, PDP1, NRCAM, H4C3, SLC19A2, NISCH, HEPH, RPS15, CYFIP2, RIF1, TMEM37, EFHD1, GRINA, NOG, DMAC2L, FLNC, EI24,
CRELD2, SNX10, HACL1, TOMM20, TRIB2, MANF, KLKB1, OXCT1, PTPRO, PNPLA3, IQGAP1, ELOVL2, MIF, GATM, PON2, F10, MSH6, PFN2, USP14, CAPZA2, RGCC, FRAT1, SLC13A2, IGKC, LRRFIP1,
EPDR1, FGF6, DPYSL4, TRPV6, NFE2L1, VAT1, ACSS3, AFF4, BBOX1, YTHDF2, SULT1C2, CREB3, MAP4K5, RDH16, NABP1, MRPL24, ENSA, TCIM, ABHD14A, MDFIC, SCAPER, RCBTB1, SLC26A3, ZCCHC8, GOLGA3,
CAPN10, BPHL, FOXK2, NUP35, PI4KB, KYAT3, DYNC2LI1, IFI16, MUL1, NFKB2, TKT, LITAF, CFL1, PDGFRB, HBEGF, CBX5, IREB2, RHEB, RBBP8, HSD17B11, SKAP2, MAPK11, CTTN, TNS3, FNBP1,
STK17B, HSDL2, CEBPD, VAV1, KIF3B, NIBAN2, TERF2IP, RAB11FIP1, OGFR, CTSC, RABGEF1, EVA1A, FBXO32, DES, TM9SF2, STARD5, DCAKD, MICB, NDUFB7, ELMO2, HOMER3, CUTC, COX6B2, NUBPL, DNMBP,
METTL3, RIPK2, PINK1, ASL, GYS2, DNM1L, GLI1, IL16, SEC61A1, RASA1, RPL7, LGALS8, E2F7, ESRRG, DTL, ATP2B2, BAZ1A, UGT1A7, LMNB1, SLC19A1, TNFSF11, COL6A2, DSP, NASP, AGO2,
TWIST1, DHRS2, STEAP4, ADRB2, ZEB2, ARPC1B, KDELR3, CYP2F1, PSMC3IP, PPP2CB, DUSP8, TNNC1, CADM1, RAN, APC, NGFR, MAP3K1, PCK2, CHRNA4, BPNT1, SPAST, TP53I11, KRT6A, RPL34, SEC13,
ST7, SMIM14, MAP3K20, UBL3, GOLIM4, ATP8B2, SUZ12, PRMT5, LRP10, CEMIP2, NHSL1, MDC1, ACHE, UBE2E2, XRCC1, NTF3, FYN, TOP1, FCER1G, HSD17B12, MAP4K4, IFI27, MAP3K7, TPP1, CRIP2,
NNT, PTMS, SLCO4A1, GLIPR1, LY96, PDHB, ACAA1, PER3, CDK7, HOTAIR, ITGB1, TJAP1, MME, SMPD1, DCT, CLCN3, NAB2, ARHGDIB, RGS1, PLA1A, GRK5, SLC5A3, ANK3, CSNK2A2, IRAK2,
LAPTM5, PABPC1, RHOA, PLCG1, WBP4, LIG3, AMFR, IMPDH1, ABCA12, TIMM8A, CELA1, SHISA5, PPTC7, C4A, PRRG4, MRPL9, FAM149A, BLOC1S6, MAGOH, ACBD4, CCDC90B, FTSJ1, SNX6, NOL8, LRRC59,
CEP68, ENPP5, FIGN, SERTAD4, PRR11, RAB3C, SKP2, SORBS1, STAT5B, RFC5, DKC1, DNAJA2, SLC39A10, DAP, DDB2, HIGD1A, MYH9, SUCLG1, CYBB, RAC1, BCL2A1, DKK1, GDNF, JAK2, PNKP,
ZCCHC24, AZIN1, TRIM2, DCK, SREK1, MRAS, KRT7, NAP1L5, FZD2, SLC25A29, DYRK3, ANKRD12, MRE11, KCNJ8, DMTF1, RNMT, GBP3, NR1D1, RIN3, THBD, LAD1, C4BPB, IL17A, LHX6, ASCC3,
RPL36, AP3D1, SART1, PRMT7, WDR36, BICD2, KAT14, SOCS2, SH3BP2, COMMD3, FTH1, TGM2, TLR2, CRP, MUCL1, H4C12, MYLK, TGFBR1, SLC23A2, RAD23B, PPM1D, BOK, NBN, FAM20A, NGF,
TNS2, PRODH, ATP1B3, KPNB1, PALLD, CNOT10, KLC4, CHST13, PEDS1, BTN3A3, APP, IL6ST, SLC30A1, APPBP2, SLC16A12, CCNDBP1, RHEBL1, CLIC3, GNG5, MT1M, GALK2, NMB, CYP2U1, STRIP2, GGCX,
SH3PXD2A, DEPDC7, TBC1D1, FMO4, NADK, BLCAP, COX5A, CEL, CNN3, KMT2A, PFKL, SERPIND1, PXN, TRAF6, VKORC1, GLA, BGN, UCHL1, MAP2K6, HOXA1, MED1, EIF4A1, PCSK5, NCAPG2, ANG,
TRIM27, GDE1, NETO2, DNAJC7, OAZ2, CD3E, RNF34, GNG12, BRCA2, CPSF6, EIF6, RNF213, NR3C2, FPR1, HCFC1, MPC2, WDR6, TRIM54, ECHDC2, BIRC6, BABAM2, ADAMTS2, POLD2, SND1, ANXA6,
SSTR2, SELENOW, UMPS, SIK1
